# asphyxiating thoracic dystrophy

Organism: Xenopus tropicalis
Source: Alliance of Genome Resources disease annotations
Evidence codes: IEA electronic annotation

A bone development disease characterized by skeletal abnormalities and resulting in difficulty in breathing caused by mutations that result in ciliopathy.

Associated genes (10):
- dync2h1 (dynein, cytoplasmic 2, heavy chain 1): implicated via orthology, IEA based on DYNC2H1 (Hsa)
- dync2li1 (dynein, cytoplasmic 2, light intermediate chain 1): implicated via orthology, IEA based on DYNC2LI1 (Hsa)
- dynlt2b (dynein light chain Tctex-type 2B): implicated via orthology, IEA based on DYNLT2B (Hsa)
- fgf4 (fibroblast growth factor 4 (heparin secretory transforming protein 1, Kaposi sarcoma oncogene)): implicated via orthology, IEA based on FGF4 (Hsa)
- ift52 (intraflagellar transport 52): implicated via orthology, IEA based on IFT52 (Hsa)
- ift80 (intraflagellar transport 80): implicated via orthology, IEA based on ift80 (Dre)
- intu (inturned planar cell polarity protein): implicated via orthology, IEA based on INTU (Hsa)
- KIAA0753 (KIAA0753): implicated via orthology, IEA based on KIAA0753 (Hsa)
- nek1 (NIMA-related kinase 1): implicated via orthology, IEA based on NEK1 (Hsa)
- smarcad1 (SNF2 related chromatin remodeling ATPase with DExD box 1): implicated via orthology, IEA based on Smarcad1 (Mmu)

Further genes annotated to more specific terms (11):
cep120 dync2i1 dync2i2 ift140 ift172 ift43 ift81 KIAA0586 ttc21b wdr19 wdr35

Identifier: DOID:0050592
Synonyms: asphyxiating thoracic dystrophy (ATD); Jeune's syndrome; Jeune syndrome; Jeune thoracic dysplasia; Jeune thoracic dystrophy; short rib-polydactyly syndrome
Parent terms: is a polydactyly; is a syndrome; is a osteochondrodysplasia; is a Multiple Abnormalities
Child terms with annotated genes: short-rib thoracic dysplasia 18 with polydactyly (1); short-rib thoracic dysplasia 19 with or without polydactyly (1); asphyxiating thoracic dystrophy 1 (1); asphyxiating thoracic dystrophy 2 (1); asphyxiating thoracic dystrophy 3 (2); asphyxiating thoracic dystrophy 4 (1); asphyxiating thoracic dystrophy 5 (1); short-rib thoracic dysplasia 7 with or without polydactyly (1); short-rib thoracic dysplasia 10 with or without polydactyly (1); short-rib thoracic dysplasia 6 with or without polydactyly (1); short-rib thoracic dysplasia 13 with or without polydactyly (1); short-rib thoracic dysplasia 8 with or without polydactyly (1); short-rib thoracic dysplasia 11 with or without polydactyly (1); short-rib thoracic dysplasia 14 with polydactyly (1); short-rib thoracic dysplasia 9 with or without polydactyly (1)
